Compound: PD089339
Species: Homo sapiens
Database: Probes & Drugs

Targets (9):
- ADRA1B (adrenoceptor alpha 1B): biochemical pActivity 5.55
- ADRA2A (adrenoceptor alpha 2A): biochemical pActivity 5.6
- ADRA2B (adrenoceptor alpha 2B): biochemical pActivity 5.6
- ADRA2C (adrenoceptor alpha 2C): biochemical pActivity 5.6
- DRD2 (dopamine receptor D2): biochemical pActivity 6.42
- DRD4 (dopamine receptor D4): biochemical pActivity 6.76
- HTR1A (5-hydroxytryptamine receptor 1A): biochemical pActivity 6.68
- HTR2A (5-hydroxytryptamine receptor 2A): biochemical pActivity 5.17
- HTR2C (5-hydroxytryptamine receptor 2C): biochemical pActivity 5.06
